Organism: Homo sapiens
Source: miEAA, miRPathDB GO Biological process mature

microRNAs (17):
- hsa-miR-1-3p
- hsa-miR-125b-5p
- hsa-miR-145-5p
- hsa-miR-148a-3p
- hsa-miR-15a-5p
- hsa-miR-15b-5p
- hsa-miR-195-5p
- hsa-miR-199a-5p
- hsa-miR-214-3p
- hsa-miR-29b-3p
- hsa-miR-369-3p
- hsa-miR-422a
- hsa-miR-451a
- hsa-miR-497-5p
- hsa-miR-5011-5p
- hsa-miR-505-5p
- hsa-miR-619-3p

microRNA set: regulation of dephosphorylation
